# PMC11049885__F3

Organism: Homo sapiens
Source: Harmonizome dataset PFOCR Pathway Figure Associations 2024
Set type: pathway
Association: protein-pathway associations extracted from figures in published literature
Measurement: association by literature curation

Network comprised of the IRs that compete with ecdysone synthesis (Pathway Figure Optical Character Recognition, )

Genes (49):
AKR1B1, AKT1S1, ALDH3A2, ALDH3B1, ALG14, CDK4, CEP78, CLIP1, CSNK1D, CYP51A1, DHCR24, DPAGT1, EBP, ENO3, FAM114A1, FDX2, HAUS1, HAUS6, HBB, HBG1, HBG2, ITM2C, MAOB, MAPK7, MED18,
MED20, MRPL32, MRPL44, MYOC, NAB2, NINL, NQO1, ONECUT1, PIGN, PIK3R1, PNPLA3, PPP1CC, PPP2R1B, RPN1, SEC24B, SOAT1, SREBF2, SSNA1, TH, TP63, UBA3, UBIAD1, UPF2, ZFC3H1

Study: PMC11049885
Link: https://pfocr.wikipathways.org/figures/PMC11049885__F3.html
